# WAY-358664

Organism: Homo sapiens
Source: Probes & Drugs

Targets (4):
- NPC1 (NPC intracellular cholesterol transporter 1): biochemical pActivity 5.5
- RAB9A (RAB9A, member RAS oncogene family): biochemical pActivity 5.55
- AMPC: biochemical pActivity 5.3
- TP53 (tumor protein p53): biochemical pActivity 7.5
